# rno-miR-181b-2-3p

Organism: Rattus norvegicus
Source: miRDB v6.0
Method: targets predicted by MirTarget, scored from 50 to 100; a score above 80 is most likely real

Predicted targets, score 80 to 90 (28):
- Anks6 (ankyrin repeat and sterile alpha motif domain containing 6)
- Asah2 (N-acylsphingosine amidohydrolase 2)
- C17h6orf62 (similar to human chromosome 6 open reading frame 62)
- Cntd1 (cyclin N-terminal domain containing 1)
- Dr1 (down-regulator of transcription 1)
- Emc3 (ER membrane protein complex subunit 3)
- Ezh2 (enhancer of zeste 2 polycomb repressive complex 2 subunit)
- Fam20c (FAM20C, golgi associated secretory pathway kinase)
- Foxj3 (forkhead box J3)
- Gins2 (GINS complex subunit 2)
- Hps3 (HPS3, biogenesis of lysosomal organelles complex 2 subunit 1)
- Ift20 (intraflagellar transport 20)
- Impact (impact RWD domain protein)
- Invs (inversin)
- Map1b (microtubule-associated protein 1B)
- Matr3 (matrin 3)
- Mpc1 (mitochondrial pyruvate carrier 1)
- Naalad2 (N-acetylated alpha-linked acidic dipeptidase 2)
- Omg (oligodendrocyte-myelin glycoprotein)
- Pfkfb1 (6-phosphofructo-2-kinase/fructose-2,6-biphosphatase 1)
- Plcb1 (phospholipase C beta 1)
- Qsox2 (quiescin sulfhydryl oxidase 2)
- Smarcad1 (SNF2 related chromatin remodeling ATPase with DExD box 1)
- Taf3 (TATA-box binding protein associated factor 3)
- Tbl1xr1 (TBL1X/Y related 1)
- Ticam2 (TIR domain containing adaptor molecule 2)
- Tmem47 (transmembrane protein 47)
- Tram1 (translocation associated membrane protein 1)

Predicted targets, score 90 to 100 (9):
- Tspan5 (tetraspanin 5)
- Gng5 (G protein subunit gamma 5)
- Slc4a4 (solute carrier family 4 member 4)
- Adora2b (adenosine A2B receptor)
- Zmat4 (zinc finger, matrin type 4)
- Nr3c1 (nuclear receptor subfamily 3, group C, member 1)
- Prkag2 (protein kinase AMP-activated non-catalytic subunit gamma 2)
- Zbtb43 (zinc finger and BTB domain containing 43)
- Wdr26 (WD repeat domain 26)
